Organism: Saccharomyces cerevisiae S288C
Source: Gene Ontology annotations
Aspect: biological process
Evidence codes: IBA biological aspect of ancestor; IDA direct assay; IGI genetic interaction; IMP mutant phenotype

Genes annotated directly (10):
- CIN5 (Cin5p): involved in, IGI with HOG1 PMID:19774548
- CYC8 (transcription regulator CYC8): involved in, IDA PMID:31009461
- ENA1 (Na(+)/Li(+)-exporting P-type ATPase ENA1): involved in, IGI with HOG1 PMID:8612770
- HKR1 (Hkr1p): involved in, IGI with MSB2 PMID:17627274; IBA
- HOG1 (mitogen-activated protein kinase HOG1): involved in, IMP PMID:7681220
- MSB2 (Msb2p): involved in, IGI with HKR1 PMID:17627274; IBA
- PBS2 (mitogen-activated protein kinase kinase PBS2): involved in, IMP PMID:7681220
- SGD1 (Sgd1p): involved in, IGI with PBS2 PMID:11042259; IGI with HOG1 PMID:11042259; IGI with HOG1 PMID:12073033
- SUB1 (chromatin-binding transcription coactivator SUB1): involved in, IGI with PBS2 PMID:19204085; IGI with HOG1 PMID:19204085
- TUP1 (chromatin-silencing transcriptional regulator TUP1): involved in, IDA PMID:31009461

Complexes and other annotated entities (1):
- CYC8-TUP1 corepressor complex: involved in, IDA PMID:31009461

Further genes annotated to more specific terms (23):
- BNI1 (formin BNI1)
- BNR1 (formin BNR1)
- BUD6 (formin-mediated actin nucleation enhancer)
- CDC37 (Hsp90 co-chaperone CDC37)
- CDC55 (protein phosphatase 2A regulatory subunit CDC55)
- CMD1 (calmodulin)
- CRZ1 (DNA-binding transcription factor CRZ1)
- GPD1 (glycerol-3-phosphate dehydrogenase (NAD(+)) GPD1)
- GUP2 (putative O-acyltransferase)
- MET22 (3'(2'),5'-bisphosphate nucleotidase)
- MOT3 (Mot3p)
- MSN1 (Msn1p)
- PEA2 (Pea2p)
- PTP2 (tyrosine protein phosphatase PTP2)
- PTP3 (tyrosine protein phosphatase PTP3)
- SPA2 (Spa2p)
- SSK1 (mitogen-activated protein kinase kinase kinase SSK1)
- SSK2 (mitogen-activated protein kinase kinase kinase SSK2)
- STE11 (mitogen-activated protein kinase kinase kinase STE11)
- TPM1 (tropomyosin TPM1)
- VAC14 (Vac14p)
- VPH1 (H(+)-transporting V0 sector ATPase subunit a)
- WHI2 (Whi2p)

GO term: hyperosmotic response
Any process that results in a change in state or activity of a cell or an organism (in terms of movement, secretion, enzyme production, gene expression, etc.) as a result of detection of, or exposure to, a hyperosmotic environment, i.e. an environment with a higher concentration of solutes than the organism or cell.
Identifier: GO:0006972
Synonyms: HOG response; hypertonic response; response to hypertonicity
Parent terms: is a response to osmotic stress
Child terms with annotated genes: hyperosmotic salinity response (6); cellular hyperosmotic response (24)
